# Cpaaa

Organism: Caenorhabditis elegans
Source: Alliance of Genome Resources curated wild-type expression

embryonic cell

Genes expressed here (2):
- pal-1 (Homeobox protein pal-1): (Nematoda Life Stage, immunohistochemistry) PMID:11133155
- hlh-2 (Helix-loop-helix protein hlh-2): (Nematoda Life Stage, immunohistochemistry) PMID:9187144

Identifier: WBbt:0006212
Parent terms: is a embryonic cell
